Set: MP:0010101 increased sacral vertebrae number
Species: Mus musculus
Database: Enrichr library MGI Mammalian Phenotype 2017
Set type: genes associated with a phenotype

Genes (57):
Abhd14a, Aff3, Ap2a2, Ap4e1, Arl4d, Asxl1, Brdt, Cbx5, Cdk14, Chtop, Cpap, Cxcr2, Dcbld2, Ddah1, Denr, Dhodh, Dscc1, Dusp4, Efna1, Ell2, Elmo1, Ezh2, Frmd7, Gbf1, Gsk3a,
Ift140, Jmjd1c, Kat14, Kmt5b, L3mbtl2, Lonrf3, Lrmda, Metrnl, Mospd1, Mta1, Mybphl, Nacad, Pdcd2, Pex3, Polr1e, Prmt2, Prmt3, Prrt2, Rab15, Rln1, Sgo1, Skida1, Spns2, St18, SULT1C3,
Tgm6, Tmem127, Trappc10, Trmt10a, Trmt2a, Usp22, Usp42
